Phenotype: abnormal cartilage morphology
Species: Rattus norvegicus
Database: Rat Genome Database, Mammalian Phenotype annotations
Description: any structural anomaly of the nonvascular, resilient, flexible connective tissue found primarily in joints, walls of the thorax, and tubular structures, but which also comprises most of the skeleton in early fetal life
Identifier: MP:0000163
Parent terms: is a abnormal skeleton morphology
Child terms with annotated genes: abnormal cartilage development (2); abnormal long bone epiphyseal plate morphology (2); abnormal tracheal cartilage morphology (1)

Genes whose perturbation gives this phenotype (2):
- Cyp27b1 (cytochrome P450, family 27, subfamily b, polypeptide 1): PMID:32231239
- Vdr (vitamin D receptor): PMID:32231239

Further genes annotated to more specific terms (3):
Cftr, Nppc, Prkg2
